Organism: Mus musculus
Source: miEAA, GO Annotations indirect mature

microRNAs (37):
- mmu-miR-1192
- mmu-miR-126a-3p
- mmu-miR-126a-5p
- mmu-miR-136-5p
- mmu-miR-140-5p
- mmu-miR-146a-5p
- mmu-miR-155-5p
- mmu-miR-1a-3p
- mmu-miR-208a-3p
- mmu-miR-219a-5p
- mmu-miR-223-3p
- mmu-miR-23b-3p
- mmu-miR-23b-5p
- mmu-miR-24-3p
- mmu-miR-26a-5p
- mmu-miR-27a-3p
- mmu-miR-27b-3p
- mmu-miR-3091-5p
- mmu-miR-30e-5p
- mmu-miR-324-3p
- mmu-miR-329-3p
- mmu-miR-362-3p
- mmu-miR-466d-5p
- mmu-miR-466f-3p
- mmu-miR-466i-3p
- mmu-miR-466i-5p
- mmu-miR-466k
- mmu-miR-466l-5p
- mmu-miR-466q
- mmu-miR-467f
- mmu-miR-491-5p
- mmu-miR-495-3p
- mmu-miR-499-5p
- mmu-miR-653-5p
- mmu-miR-669f-3p
- mmu-miR-7b-5p
- mmu-miR-9-5p

microRNA set: DNA-binding transcription repressor activity (GO:0001217)
